microRNA set: WNT9A
Species: Homo sapiens
Database: miEAA, miRTarBase mature

microRNAs (19):
- hsa-miR-1202
- hsa-miR-3194-5p
- hsa-miR-329-3p
- hsa-miR-335-5p
- hsa-miR-338-3p
- hsa-miR-362-3p
- hsa-miR-371a-5p
- hsa-miR-3941
- hsa-miR-3972
- hsa-miR-4789-5p
- hsa-miR-5003-5p
- hsa-miR-591
- hsa-miR-603
- hsa-miR-6502-3p
- hsa-miR-6715a-3p
- hsa-miR-6715b-3p
- hsa-miR-6865-3p
- hsa-miR-6872-3p
- hsa-miR-8485
